ZNF17 (Homo sapiens): relations recorded in curated interaction databases

ZNF17 interacts with AIRIM (IntAct/BioGRID) [PMID 32296183]; CBX5 (BioGRID) [PMID 33961781]; CENPB (BioGRID) [PMID 33961781]; CEP70 (IntAct/BioGRID) [PMID 32296183]; DAP3 (BioGRID) [PMID 33961781]; GOLGA6L9 (IntAct/BioGRID) [PMID 32296183]; IPO8 (BioGRID) [PMID 33961781]; KRT40 (IntAct/BioGRID) [PMID 32296183]; LRP4 (BioGRID) [PMID 33961781]; LTBP2 (BioGRID) [PMID 33961781]; MRPS10 (BioGRID) [PMID 33961781]; MRPS18B (BioGRID) [PMID 33961781]; MRPS18C (BioGRID) [PMID 33961781]; MRPS22 (BioGRID) [PMID 33961781]; MRPS24 (BioGRID) [PMID 33961781]; MRPS26 (BioGRID) [PMID 33961781]; MRPS31 (BioGRID) [PMID 33961781]; MRPS35 (BioGRID) [PMID 33961781]; MRPS7 (BioGRID) [PMID 33961781]; MTUS2 (IntAct/BioGRID) [PMID 32296183]; NDEL1 (IntAct/BioGRID) [PMID 17043677, 31413325]; OPTN (IntAct/BioGRID) [PMID 32296183]; PICK1 (IntAct/BioGRID) [PMID 32296183]; PTCD3 (BioGRID) [PMID 33961781]; SET (IntAct/BioGRID) [PMID 32296183].
ZNF17 interacts with TRIM24 (BioGRID) [PMID 33961781]; TRIM28 (BioGRID) [PMID 33961781]; TRIM39 (BioGRID) [PMID 33961781]; VIRMA (BioGRID) [PMID 29507755]; YJU2B (IntAct/BioGRID) [PMID 32296183]; ZNF423 (BioGRID) [PMID 33961781]; ZNF438 (IntAct/BioGRID) [PMID 32296183]; ZNF521 (BioGRID) [PMID 33961781]; ZNF837 (IntAct/BioGRID) [PMID 32296183]; ZRANB1 (IntAct/BioGRID) [PMID 32296183].